Stiff-Person syndrome
Xenopus tropicalis, Alliance of Genome Resources disease annotations

A movement disease that is of unknown etiology characterized by progressive rigidity.

Identifier: DOID:13366
Synonyms: congenital stiff-man syndrome; congenital stiff-person syndrome; familial startle disease; hereditary hyperekplexia; Moersch Woltmann Syndrome; SPS
Parent terms: is a hyperekplexia; is a syndrome; is a spinal cord disease; is a autoimmune disease of the nervous system; is a movement disease
Evidence codes: IEA electronic annotation

Associated genes (4):
- gad2 (glutamate decarboxylase 2): implicated via orthology, IEA based on Gad2 (Mmu)
- hsd17b4 (hydroxysteroid (17-beta) dehydrogenase 4): implicated via orthology, IEA based on HSD17B4 (Hsa)
- LOC116411669 (trafficking kinesin-binding protein 1-like): implicated via orthology, IEA based on Trak1 (Mmu)
- trak1 (trafficking protein, kinesin binding 1): implicated via orthology, IEA based on Trak1 (Mmu)
